Organism: Homo sapiens
Source: miEAA, miRTarBase mature

microRNAs (10):
hsa-miR-501-5p hsa-miR-31-5p hsa-miR-186-3p hsa-miR-8063 hsa-miR-32-3p hsa-miR-15b-5p hsa-miR-4668-3p hsa-miR-500a-5p hsa-miR-4775 hsa-miR-6507-5p

microRNA set: PPIL2
